Organism: Homo sapiens
Source: Orphanet rare diseases and associated genes

Associated genes (1):
- HNRNPH2 (heterogeneous nuclear ribonucleoprotein H2): disease-causing germline mutation(s), PMID:31670473 PMID:33728377 PMID:27545675

Disease: Neurodevelopmental delay-intellectual disability-skeletal defects syndrome
Identifier: ORPHA:662198
Parent terms: is a Multiple congenital anomalies/dysmorphic syndrome-intellectual disability; is a Genetic multiple congenital anomalies/dysmorphic syndrome-intellectual disability
